Phenotype: mitochondrial crista
Species: Drosophila melanogaster
Database: FlyBase phenotype annotations (phenotypic class, or the anatomical structure affected)

Genes whose perturbation gives this phenotype (26):
- Atg8a (Autophagy-related 8a): Atg8a<3-31> (adult stage) PMID:38701988; Atg8a<3-1> (adult stage) PMID:38701988
- CG16935 (uncharacterized protein): Mecr<LL04663> (adult stage, somatic clone - tissue specific) PMID:37653044
- CG2076 (uncharacterized protein): Tmbim5<KO> (adult stage) PMID:40973741
- CG41128 (uncharacterized protein): Mic10b<KO> PMID:38253420
- CG46280 (uncharacterized protein): Trabd<4> (adult stage) PMID:38843396
- Chchd2 (Coiled-coil-helix-coiled-coil-helix domain containing 2): Chchd2<null> (adult stage) PMID:31799427; Chchd2<8-8> (adult stage) PMID:31907391; Chchd2<H43> (adult stage, progressive) PMID:28589937; 1 more
- Chchd3 (Coiled-coil-helix-coiled-coil-helix domain containing 3): Chchd3<D1> (larval stage) PMID:27317679
- clu (clueless): clu<ΔW> (third instar larval stage) PMID:26931463; clu<f04554> (adult stage, decreased number) PMID:35332133; clu<d08713> PMID:19638420
- Dhpr (Dihydropteridine reductase): Dhpr<17-4> (adult stage) PMID:31555733
- FoxP (Forkhead box P): FoxP<del> (third instar larval stage) PMID:30753188
- iPLA2-VIA (calcium-independent phospholipase A2 VIA): iPLA2-VIA<null> (adult stage) PMID:31548400
- Mitofilin (mitofilin): Mitofilin<LL02849> (third instar larval stage) PMID:28904209; Mitofilin<LL02849> (third instar larval stage) PMID:29456190
- Mp (Multiplexin): Mp<f07253> PMID:23454281
- mt:ATPase6 (mitochondrial ATPase subunit 6): mt:ATPase6<1> PMID:16421301
- Nna1 (Nna1 carboxypeptidase): Nna1<PL90> PMID:20620870
- Nuak (Nuak family kinase): Nuak<17289> (larval stage) PMID:32320396
- park (parkin): park<25> PMID:24896179; park<25> PMID:21383066; park<1> PMID:25145627; 3 more
- Pex19 (Peroxin 19): Pex19<ΔF7> (larval stage) PMID:29282281
- Pink1 (PTEN-induced putative kinase 1): Pink1<5> (adult stage, progressive) PMID:29456190; Pink1<unspecified>; Pink1<5> (third instar larval stage) PMID:29456190; 14 more
- RpS5b (Ribosomal protein S5b): RpS5b<G5346> PMID:31551467
- SdhB (Succinate dehydrogenase, subunit B (iron-sulfur)): SdhB<EY12081> PMID:17056719
- slo (slowpoke): slo<1> (adult stage, progressive) PMID:31438578
- Sms (Spermine synthase): Sms<e00382> (adult stage) PMID:29097652
- Spg7 (Paraplegin): Spg7<del> (adult stage) PMID:29467464
- STUB1 (STIP1 homology and U-box containing protein 1): STUB1<I> (adult stage, progressive) PMID:28778978; STUB1<II> (adult stage, progressive) PMID:28778978
- Taz (Tafazzin): Taz<Δ888> PMID:16855048; Taz<Δ883> PMID:16855048; Taz<Δ761> PMID:16855048
